Organism: Xenopus laevis
Source: Alliance of Genome Resources disease annotations
Evidence codes: IEA electronic annotation

Associated genes (2):
- grm1.L (glutamate receptor, metabotropic 1 L homeolog): implicated via orthology, IEA based on GRM1 (Hsa)
- grm1.S (glutamate receptor, metabotropic 1 S homeolog): implicated via orthology, IEA based on GRM1 (Hsa)

Disease: spinocerebellar ataxia 44
An autosomal dominant cerebellar ataxia that has material basis in heterozygous mutation in the GRM1 gene on chromosome 6q24.
Identifier: DOID:0080286
Synonyms: SCA44
Parent terms: is a autosomal dominant cerebellar ataxia
